MP:0010378 increased respiratory quotient
Mus musculus, Enrichr library MGI Mammalian Phenotype 2017

Set type: genes associated with a phenotype

Genes (40):
Dusp1 Dppa1 Fabp3 Kdm3a Mapk8 Fgfr1 Nmral1 Lclat1 Fkbp5 Caskin1 Npy6r Cyp27b1 Ces1g Ang6 Arhgef11 Nr2c2 Nr6a1 Cidec Ctf1 Cpe Cav1 Sik3 Fto S100a6 Pax4
Fyb1 Ncoa3 Mfsd2a CYP4F12 Prkar2b Bmal1 Cep19 Slurp1 Snord116 Ccny Krt8 Fmo5 Rapgef3 Il1r1 Spp1
